# Cd320

Organism: Mus musculus
Source: miEAA, miRTarBase mature

microRNAs (2):
- mmu-miR-122-5p
- mmu-miR-124-3p
